# Cancer stem cell, Intestine, Intestinal Cancer

Organism: Mus musculus
Source: CellMarker 2.0
Tissue: Intestine
Condition: Intestinal Cancer

Marker genes (2):
- Nlrp9b (NLR family, pyrin domain containing 9B): experiment (PMID 34003775)
- Spp1 (secreted phosphoprotein 1): experiment (PMID 34003775)

Papers: The Transcriptomic Landscape of Mismatch Repair-Deficient Intestinal Stem Cells. Cancer research 2021 (PMID 34003775)
